Organism: Homo sapiens
Source: miEAA, NPInter mature

microRNAs (3):
- hsa-miR-199a-5p
- hsa-miR-199b-5p
- hsa-miR-22-3p

microRNA set: NONHSAG038753
